CDK9 (cyclin dependent kinase 9) (part 2 of 4)
Homo sapiens, TFLink, small- and large-scale evidence

Targets, continued:
RPN1 DTWD1 SNX10 ARHGAP27 WARS1 IFITM1 RIOX1 CYP4V2 INHBB ELAPOR2 GNA14 DNAH5 PRSS22 RSL1D1 ZNF718 ZSWIM5 C15orf62 MBD6 A1CF SLC22A4 CLCA1 KIF13B C19orf47 NPFF HSPA12A
SLC25A48 FNDC5 DLK1 TRIO BSDC1 SLC18B1 ADISSP CALR3 DGKQ HPSE2 TRIM24 RRP7A SLC20A2 SSR4 KRT8 S100A12 SETDB2 APOE TMC6 STX16 BLACE PSMA8 TRIM46 BACH2 BAHD1
IFT52 RICTOR ADPRH OAS3 MYOF IFT25 RSBN1L PEX16 CSRNP1 LAMA2 EMSY HSD17B7 PGM3 SERTAD4 FIBP DCAF12 RWDD1 PRMT2 CIAO3 CYRIB H2BC1 KRTCAP2 BCL9L NDUFA11 COX11
COL15A1 VIPR1 COL9A2 CRISPLD1 GUCD1 DHX15 FUT2 PLEKHM3 PRLHR GMFB YJU2 ARFGAP3 ASTL SNTG2 DPM2 MDH1B TMEM239 TRIM29 SNUPN PCOLCE2 RRP36 PITHD1 PEAK1 PIEZO2 PLIN5
CUL3 MAN2A1 ZNF587 FABP2 SLC37A3 GIPC2 PIGO QRFPR RPUSD3 ILK SHISAL1 GPIHBP1 GLIPR1L1 PTK6 PEX1 ARL4C FCGR1BP TJP1 LEFTY1 PRR15L UTP20 HECTD4 MITD1 G3BP2 TRIM59
PIK3R2 MTRF1 SNAI3 USP21 HSPA13 YTHDF3 EVX1 ALKBH8 ALCAM KAT2A CIAO2B ANKS3 RTP3 HORMAD2 RAB3IP SDF2L1 PDRG1 DOT1L ABCC3 MRPL11 CCR5 RMI2 JAK1 PRRT2 NUMA1
TGFB1 ECI2 CDR2 SPMAP2 COL24A1 ETFA EHD2 WNT2 CPEB3 STX18 PDK3 GPSM2 HHATL CIMIP6 FBXL15 SLC25A16 KAT7 DVL3 ESD SEPTIN3 PCDHGA12 MEIS2 NRBP1 LTBP3 VEGFC
LRP2BP SELENOP ATP4A RNF135 UBALD2 ABCC10 FRS2 OAS1 PABIR2 TXNDC16 CDH20 SPTAN1 RIMKLA ZNF808 RAX2 TMEM164 THNSL2 MARCHF6 ZNF217 MMS22L OSCAR LEF1 ZNF567 NDUFA3 FAM13B
CORO7 BCAT1 MT-CO2 AKAP9 SLC8B1 IL17RA CKS2 SOCS7 DUOX1 SLC17A8 FREM3 SYK ACOXL HINT1 TOP6BL RFWD3 LY6H VDAC2 PLCB2 FAM133B CBX5 H2BC15 HBD SLC16A2 DISP2
AGGF1 RNASE2 RPL36A-HNRNPH2 CLINT1 RAD51AP2 RNF224 SAT2 IL6ST INO80D EDC3 CAMK2N1 DPY30 USP16 RASGRF1 MCAM DPYSL2 TRGJP1 CNNM4 VARS2 PACSIN3 POU6F2 KHDC3L CDCA7 MCCC2 ERF
TAF8 PCNA PDZRN3 CAPZA1 ZNF302 CACNG6 FBXO45 DUSP14 ZNF124 APOBEC3C GNPTAB ANKMY2 PLA2G2A TERT SUN3 POFUT4 GLTP AGPS CTSW WIPI1 SLC41A2 TXNDC9 LGALS4 DUSP28 FAM133A
ZNG1B ARK2N CDH17 SERPINB1 PRRG1 HSPH1 PINK1 ACTA1 APMAP PNMA8A ADCY2 PKN3 GPD2 CACNA2D3 TMSB15A ARAP2 DYRK4 C3orf38 TLL2 HMGCS1 EIF3E CCDC175 PATL2 FAM220A MDS2
COP1 POM121C WDR26 IL13 NUDT1 POLR3GL NAA40 MSL2 SERHL2 SHROOM1 PEA15 FAM20C ANKRD46 CENPT TBC1D12 USP47 CFAP119 PEMT KLHL3 RNPEPL1 ARHGAP10 EIF3M BTBD3 SLC12A2 CIMIP1
RPAP2 PSMB5 KDM3B CHRNA4 CD101 TP73 YEATS4 TRIM25 ARF3 CORO6 RELCH ISG20 FMO1 RPL7A MMP28 CPEB2 TSPAN11 CD300LB ATXN7L3B FGF19 LIMS2 GBP2 GIMAP4 TRAPPC2B ACKR2
RNF17 SPIN2B ZP3 RTN4R DDX54 IFNGR1 COL11A2 TNXB SPATA2 CENPC PLD5 RAD54L NR2C2 PLEKHA2 PKD1 ZNF780B UQCC2 CPSF4 CCKBR HAAO ANKRD16 PPP1R2 EPHA5 WDR54 CRELD1
ZNF408 UGGT2 SLC25A22 CAMKK2 KLHL23 TRMT10A GTF3C6 TNS2 SPAG7 ZNF354B RPS14 CLCF1 TACO1 C6orf89 AGXT H2BC12 TRBJ1-4 CAPN12 CFAP65 THOC6 ADAM9 ATP6V1G2-DDX39B RHBG HDGF GLMN
CNTNAP2 POLA2 NPTX1 SIX2 EDA CNTN5 CYTH4 TTC27 SYNPO2 FBXL13 RNASEH2A MAMSTR ODC1 SNX13 ARFGAP2 ALG3 ZNF692 EPB41L2 SLC24A3 RTL9 ZNF367 TNC CEBPG ZNF790 BIVM-ERCC5
CEACAM6 CARTPT CAMLG AOAH CHAD TDRD1 TBCD SMPD1 TOP2A P4HA3 TMPO TRBV12-5 HOMER2 COL13A1 SHISA9 FAM111A LPAR6 IRGQ SLIT1 CLK4 POFUT2 ANKRD13B SYNPO2L PRF1 RNF122
C8orf44 ZBED4 ZFP64 NKX2-8 UBE2L3 SNRNP27 IMP4 RTL5 BCO1 SPACA3 ERMARD MRTFB RBM4 NRN1 PPP2R1A C12orf42 IL40 TXNL4A IGLV3-21 CHCHD3 EMC9 HSD3B7 SHOC2 TMPRSS12 HPS3
SLC16A11 P3H1 FUOM SFTPA1 TINF2 LOC102724159 CLTCL1 STARD8 SEPTIN8 CAAP1 CORO7-PAM16 MIOX SACK1D SRRM4 POMGNT2 LIMD2 DCLK3 ZMYND19 TARBP1 VPS33B ILDR2 RNGTT ANKK1 MORF4L2 MCM8
PAQR6 AJAP1 ECT2L IREB2 CRELD2 FOXK2 C1RL FARSB WFDC5 GPC2 IGLV3-9 SIGLEC11 ZNF236 DPP10 MCOLN2 TAB1 USP2 SHISAL2A TSLIG1 FCRL4 EFCAB14 STARD3 PSMD14 CCNG1 NFIA
NDUFA1 OPHN1 GOPC RPS6KB2 MARCHF7 ATP5MG RPRD2 TEX30 SPEF1 HS3ST2 TSPAN9 AVPR1A NEK1 ENTPD4 JMJD6 GNL3 ART3 GNAO1 RPF1 SCPEP1 KLHL12 DNM1 NKPD1 CHCHD2 INCENP
TWF2 CD79B COL5A1 KAT6B FBXO16 EDC4 ERAP2 RNF220 RAG1 TNPO1 CFAP263 IGLV1-40 ZRSR2 GPR35 ZNF550 SSC4D GOLT1B BDH1 EVC2 STK32B OGG1 TMEM87A CEP164 POMT1 ZIC4
GMCL1 ARHGEF38 SSNA1 PIGH MATK MTRNR2L11 PGLYRP2 TBX10 MAP1A IGKV2-30 PRMT5 ZNG1A IGHV4-39 YPEL3 SYMPK CEBPA EIF3J IQSEC1 FLVCR2 NSDHL KRTAP4-5 CFLAR SLC13A4 LRIT1 ABCB1
TSN CATSPERT CDK14 POLR1A TLN2 ARHGAP42 RRN3 POLR3C DNAAF8 ZNF727 CNP ZNF761 ALG11 NXF1 APEX1 EFTUD2 CLTA ANKRD36 MALSU1 ZNF146 ROCK1 SEL1L2 TNFRSF1B TBC1D8B MRNIP
LMTK2 B4GALT4 SPDL1 PHF21A TCAP BPNT2 NEU3 CDKAL1 EIF2B2 ZNF611 NOTCH3 WDR33 GBGT1 PLAG1 ZNF765 C3orf85 RTL8A HELZ RFNG ST8SIA4 CFAP57 TACC2 PCDHB9 TRMT2B RBM10
ELOVL7 RUFY4 BNIPL SPOCK1 PRMT3 ZNF836 PLS3 TDG ZSCAN12 CPAMD8 PROX1 CBFA2T2 ACOT11 LYSMD1 CHURC1-FNTB SCRIB MOGAT3 FAM81B ZNF93 TSEN2 BIRC3 UBA6 HBM PRR5-ARHGAP8 TMEM50B
PANX2 ABCA6 SLC22A23 DVL1 TLX3 PNMA5 MARCHF10 CCAR1 RPSA STK16 AGPAT2 STPG1 TAF4 TUBGCP3 ELF2 TRPV1 BLNK FOXRED1 STEAP1B SIRPB2 ZNF488 HPS1 FKBP1B ZNF354A RBM3
CRB3 HSPA5 CLSTN1 SWAP70 NKX3-2 MAMLD1 RITA1 NHP2 DDX23 MEI1 MAN2A2 FTCDNL1 EHBP1 PTEN FAM229B SH3PXD2B RRM1 ATP13A1 SFTPC NOL12 CYP2U1 MAB21L4 DYNC1I1 ZFYVE9 AKIRIN1
RFC1 PRKAA2 PHF1 IFNLR1 MAST3 CDC42EP1 NRP1 KCTD20 ACBD5 PLPP1 TENT5B PKIG ELOC PLVAP SMIM39 GPN3 SLC9B2 RAB24 NRIP1 PKD2 BEX5 EARS2 CHD9 GABPA FREM1
ULK1 HBQ1 NKX6-3 CTSZ PIGB ME2 AIF1L PSMD11 MSI2 ACADS H2BC3 MOB3C SLX4 SNTA1 PDLIM2 SLC9A4 FXR2 MOAP1 TST SOCS4 ATL2 RAD54L2 IL17D SUSD4 MTG2
NDUFC1 SDHAF4 PAAF1 RPS6KA3 RANBP1 FOXI1 TNFRSF14 MT-ND6 C8orf33 IKBKE CLK1 ARMC12 CDK10 ARL8B HIVEP2 TMEM121B TRIM6 EVI2A FCRL3 MYOM2 MORC4 DAAM2 RNF125 KLHL24 NEBL
MYC VSIG10 CCDC17 SYTL2 CCDC169 PHYHD1 LINC03040 DNAJC21 COA6 TRIM9 COL12A1 PFN4 ZNF213 S100A1 MARK3 RABEP2 CLPB EFHB GTF2H4 ERCC8 PHC2 CPT1C ZNF532 ZNF789 NRIP3
FXYD1 ZNF713 HAMP DYDC2 PCBP3 LRRC20 FIG4 SMC3 MTMR11 ARMC9 HEY1 TBC1D30 MEIKIN CIB3 PLEKHF2 RWDD2A CEACAM5 INVS PPID GAD2 RBM17 ZFTRAF1 GFY WDR74 SLCO3A1
RRP12 SPSB2 SLC26A11 GJC2 POLH CLDN3 UBE2G2 PKD1L1 FAM234A ZNF425 SCN5A TNNC1 CTTNBP2 KIF4A IRF1 ZBTB6 GML SPIN4 ORMDL2 AKT2 SMC1B ATOH8 MROH8 RTN3 CIMAP3
KIAA0753 INSR INTS8 GDI2 MROH7 RGCC TMEM42 FOXB2 NXPE3 FKBP2 ELMO2 DNMBP ESAM PIERCE2 HEBP2 HS3ST4 KRTDAP XKR7 AGPAT5 OLA1 RCOR3 RPS20 EOMES RTKN KMT2E
SCYL3 SLC1A1 MAP6 N4BP2 TATDN1 CALML4 PKIB CATSPERE NAGS VTI1A DIAPH2 IL17A P4HA2 FAM181A ITPRID1 ZCCHC12 NQO1 IGLJ1 RPS3A CHAC1 TRH STK33 MTX1 MYL3 RBMXL2
TES COQ9 KRT13 FRMD4B GALNT1 WDR7 PTCH2 ZNF565 NEUROG1 MBTPS2 CFAP54 TRMT10C CDK5 CCDC120 RAP2A APOBEC2 KLC3 ZNF100 STYXL2 SP2 WDR55 KLHL20 ZNF174 GCFC2 MGMT
FBXO11 VWC2 TMEM182 FAM86C1P KLHL42 SERINC5 REPS2 JADE1 SH3BP1 CEP135 SLC10A4 ABHD17B DUSP11 MESD TAOK2 MYH11 GRID1 CST9 SIRPD RRM2 PLAGL1 FOXG1 BMPR1A TCTA KANK2
SH2D2A CORO1A NSUN6 EXPH5 HIGD1A MYCBP TENM3 ZBED11 USP40 TCEANC MS4A3 TARBP2 CRADD CAND2 SUB1 CHLSN WDR12 SRCAP MLLT1 SLC22A6 TMEM8B PTCHD4 MAFG ST3GAL2 FAIM2
SYAP1 PNP CRMP1 MUCL3 PPIL3 FSCN1 VAMP2 ARHGAP11A INSC ATP5MC1 LPIN2 GM2A CPSF4L ZCCHC7 LACTB2 REPIN1 ZNF443 SMDT1 TRIM45 ANXA1 RNF181 IL17REL MPP3 ANKLE2 MRPL57
ABCB8 PRPF6 SNAP47 CRTC1 PDCD1 C16orf46 PRAC2 HMX3 MARVELD1 OTUD1 TJP2 CRYAB SLC13A3 ANKH EXOSC1 SNAP91 RNF208 TIMM23B LRCOL1 GOLM1 MMP11 CCDC184 SNTB2 PRDX2 SRPRA
YAF2 CACFD1 FXYD4 NDUFB6 MVP MYEF2 BTN2A1 PLK2 LYRM2 POM121L12 HAND2 MT1M CACNB4 CLDN14 BAMBI SMTN LRRC46 RELL1 DENR KCNA3 SACS ARMC10 ENAH NCS1 ARL5B
DUSP19 RBPMS TUBA1B LY96 DLL1 HDGFL3 BICRAL PPARD UST CRYGS KRABD5 MISP C3orf86P SLF1 WNT2B VSIR MRPL58 STC2 STK24 CETP CCDC71L NKAIN1 H2AC4 ISG20L2 ARID1B
CNOT12 CIRBP EIF4E SHROOM2 GPBP1L1 SETD2 CYTL1 C1GALT1C1L SYNGR1 ATP2A3 APOBEC3A P2RY11 C1orf115 SMPDL3B MAP1LC3B HIF3A TIGAR BCS1L TPST2 KLHL40 RECQL EP400 GRB7 WBP2 ACE
SLC35E1 TMPRSS5 USB1 TANGO2 PPME1 STEAP2 HIPK3 CD1D RTRAF DYNLT2B ARHGEF6 MAP7 DMC1 MATN2 SIM2 BHLHE40 HMG20B GFRA3 ZNF763 TRIM26 KCNE3 EP300 NEGR1 CAMK4 GIMAP7
COL1A1 SPATA6 ASB2 PSMB6 CFAP73 NDUFB11 CRACDL ORC1 AP2B1 ASIC2 GOLGA8B DCAF17 ARL1 PCP4 SKA3 CHODL CLDN6 YWHAH CYB5R1 PPP4R3A SLC25A15 TTC21A GLRX2 BID IGF2BP2
CCDC146 QSER1 ACVR1B ST18 PPP3R2 GAK TUBB8 TLE3 TPR GSDMC PTTG1IP LPCAT3 CARNS1 DLG2 CD28 COL6A5 BLZF1 H2AX PCSK1 MAP3K14 FAM209A WDR24 TNK1 ZRANB2 MAML2
PQBP1 LRRC42 SACK1C KRTAP5-6 PDXDC1 GPCPD1 PRR22 ITPKB RUNDC3A ATG16L2 L3MBTL3 DYNC2I1 PTDSS1 VSIG10L RAB3D SLC16A3 ERI2 SYN2 NR3C2 CFAP20DC AKAP6 NKX6-1 IL10 MRPL34 SRPK2
CA8 DELE1 TANC1 SPRED3 CFAP77 ZBTB7A TMEM67 PRKCG GOLGA4 ZUP1 SECISBP2 COIL WAPL TMED3 CCDC80 ASAP1 CHIT1 EMILIN3 DPY19L1 PCDHGB5 NPEPL1 MRRF MFAP1 IGHV4-4 OSBP
CYP2J2 EML2 NR1H2 LDOC1 CNTD1 ALDH3A1 HADHA NNT RIMS4 SECISBP2L SERPINE2 RASSF8 PFKL INTS7 SLC6A13 FBLN1 PTBP2 FRAS1 INPP5D WDR31 SEC23A TMC1 SIX6 TEX10 SMYD4
TMEM272 STMP1 SLC25A4 GLI4 ZNF782 KIN E2F1 UBQLN4 CHAC2 ELMO3 NUMBL SAMD9L CCDC122 NUCKS1 ZNF738 CHCHD7 GTPBP8 GRB10 LRRC34 CAMK2N2 SEC13 SAXO4 PPP4C B4GALNT4 TBC1D20
SNAPC1 NOP56 AMN TNNC2 MAP3K13 STIMATE-MUSTN1 EFNB1 ADAM32 MORC1 TMEM71 CYSRT1 SHF FAM13A GARIN5B MALT1 TTLL1 BUD13 WDR4 PIP5K1B IGKV2D-40 CDC26 ANTXR1 MBD3 BOLA1 DNHD1
CAP2 POLR2M NRDE2 TREX2 STON2 TMED9 ARL6IP6 FAM169A TP53 ABCC5 CCDC196 SGF29 IL12RB2 TNNT3 NACA PROKR2 CNTRL MACROD2 OSBPL11 FHIP2A RPAP1 FAM240C BAIAP3 AMPD3 CYP4F3
FHIT SLC25A43 LGALS1 COPS7B IGLV3-27 LOC102723971 SLC23A3 CIC MCF2L PINX1 TIA1 RPL39L SNX8 ERCC4 SNX6 SPATA7 NRXN3 MYH15 WDR64 PEAK3 TRAPPC4 PCDHA2 POM121L2 TMEM106C EPHA3
AMACR PSMG1 KLHL18 HEMK2 SLC66A1LP CCR1 CTSS RTN4 MIR9-1HG COPS5 OR4D1 TOR2A AKAP8L CCDC82 INTS12 ATP8A1 ADGRG5 KNCN OTOF USP6NL RNF222 CACNA2D2 RGP1 ELOVL6 COL28A1
ABHD5 B4GALNT2 CCNK MAP3K6 CMTR2 SEL1L UBA1 FGF2 SPDYC FAM171B TIMCC NHSL2 EDN1 STAT3 COG2 SIGLEC6 COL23A1 CHRM3 ST3GAL6 CNTN2 SLC39A11 GTF3C1 CHTF18 ZFYVE1 ZNF776
ANAPC10 MYO7B KASH5 HAT1 CYP1B1 LHFPL2 PLEKHG7 MYO6 EXD3 FOXO6 LASP1 UPF3B H3-4 HECTD1 POLR1C KCMF1 PCGF2 S100B NRCAM ADGRA2 OTUB2 APLP1 ZNF564 RGS9BP DTD2
PLEKHB2 AAR2 MRPS28 NPM2 RCE1 TSNAXIP1 SMYD5 ADAMTS9 AK9 COX6B1 SOX21 TRUB1 C19orf33 HID1 HSF5 TOX2 SDC4 KCNIP2 TRBJ2-3 TIMM23 LMNTD2 KCTD3 PUM3 VLDLR TRBV14
OCA2 HAUS3 NUAK2 ORMDL1 FOLR3 KDM1B NEURL3 RPS10-NUDT3 FAM9C TSPAN5 SMARCD3 HACL2 CKMT2 BUB1 TANK TMEM184A CIDEB HOXB6 HOXD8 MOCOS SLC29A3 C11orf42 ULBP2 MYBPH FAM184A
CAPN13 EIF4A2 LRRC25 PTGS1 PLA2G4B CDH4 TRIB1 KCNJ11 KLHL30 SASS6 IRX2-DT TLR4 PDF IGHV3-23 TSTD2 BFSP1 GPR3 PIWIL1 ZDHHC13 FBXL17 GNAZ LRRC45 SETBP1 LTBP4 ABHD13
HSF2BP PDXK BUB1B SALL4 ADORA3 PKM STAB1 HSPB2-C11orf52 PPP1CB ACOT13 OGFOD1 MARCHF1 RNF11 HSD17B11 ELAVL3 ALG1 ZNF211 CACNA2D1 ZNF500 ANKS1B UGDH COX6B2 YWHAB CD226 DICER1
SLC35A1 PEG10 S100A11 SEC22B ZNF638 NBDY OAT GLB1L2 PPT2 PLEKHA5 MEIOC ATOSB GATD3 C17orf100 RGL1 KIF20B SAMD5 DHRSX ARHGEF16 DNAJC4 COX5B PTER COX6A1 LRFN2 GRIN3A
DIS3L2 MRPS12 HSPB3 RELT ADCY5 LRRC28 SENP3-EIF4A1 RBP1 KLRG1 TSPAN32 CASP8 AXL NME4 CA5B ZNF771 CD83 RTN1 MGST2 S100A6 TRIM23 CDC14B THOC7 FBXO21 FAM24B ACBD3
NOD1 ZFP91-CNTF LMAN2 CIT MAEL SEC22C HAP1 PRSS35 TMEM117 VWA7 DCUN1D3 SMKR1 SNX9 BZW2 CPQ HDAC11 MGRN1 TSACC ARPC1A SMAP2 GALE CASKIN2 TRA2A TRIM44 AKR1C3
COL4A1 MBIP KCTD17 DNPH1 PLB1 SNRNP40 DUSP16 COQ5 PCYT1B CCNA2 IFIT1 KIF12 ODAD1 FAM120C USF2 ZNF691 SPOCK2 GK5 PCDHGB3 AKAP13 METTL2B XRRA1 ACSL6 GPR174 GPC5
FAM193A MYO1H GDPD5 KIF3C FAXDC2 PRDX1 WNT4 FOXP1 CCPG1 PDE12 RFC3 ATP5PO DSCR8 IMPA1 PARP6 SLC10A7 PPP1CC PRX TRMT10B PLSCR3 HSD17B6 MST1R CAPG IDI1 SPATA18
DNMT3L TFIP11 BATF BCL2L11 THAP1 RCN3 RNF217 ZNF324 TRAF4 BOK IGLL5 WLS THEM4 TSPAN3 HS2ST1 SLC27A1 TLK2 HAUS5 KLRD1 DDX27 SLC9C1 SNAP29 PDIA2 SLPI INTS9
RPS6KA6 SLC25A38 ME3 ECI1 COPS4 CACNG2 FAM78A CMC2 UCN2 ANKRD10 ABRAXAS2 TRPV5 SLC9A5 ELOVL5 USP13 FGFBP2 HNMT FBXO28 NUTF2 RPS24 SCRN3 HOOK2 ELOVL3 SIPA1L1 PHF2
USP36 HIBCH CAMTA2 FSIP1 ZNF254 ARFGEF2 MZT1 SEC14L4 CNTFR SLC9A8 WBP1 S100A2 CCDC136 RMND1 PAM NIPSNAP3A TAS1R2 SPTSSA WDR90 NFASC ZNF865 GPR132 PEF1 ZNF384 GASK1B
ZNF28 PCDH15 ECT2 ZNF487 TBX18 FAM177B ZSCAN18 SPN CHMP2B CABYR KRTAP1-3 KIAA0319L VPS4A TBC1D23 COL1A2 ZNF671 MBL2 RBM43 DPP3 ZBTB1 EMC10 ZNF575 HUS1B TUT7 MED20
PSMC3IP PCDHGB1 KCNT1 RSL24D1 CDCA4 PRKAR2A C16orf95 DCAF15 C1QA PLXDC2 ALOX5 TMSB4X CSGALNACT2 BBOF1 RPS11 CFAP95 ANKRD36C PDCD7 ECHDC3 CLMB PHAX ZNF710 SPACA6 TMEM190 SNX2
MYG1 CMTM7 DNAH7 ZDHHC1 SVIP MINK1 ST6GALNAC1 ZNF684 OAZ2 EEF1D ZNHIT2 CEP295 SLIRP ETNK1 TNFRSF10C DGCR2 TCF24 DPH1 KLHDC7B ADAMTSL1 GREM2 RNF227 VWA5B1 ILKAP HAUS6
MDGA1 RNASET2 RPS9 DAZL KBTBD2 ZNF331 PLSCR1 JPH1 RB1 DTX2 EEFSEC ZNF362 PACC1 MAGI2 POU4F2 USP42 PUS7 CCDC144NL AZIN2 VPS33A ITGB8 USHBP1 FCER1G YTHDF2 ZC3H6
TMEM205 TRRAP COPZ2 ANKRD52 LEO1 PRORP PBRM1 CRY1 SNTG1 LOXL4 PPARA ATXN7L3 CRIP1 ZNF850 C2orf76 KIF3B ATP6AP1L RAE1 KLF5 TCP11 SSTR5 CREB3L2 CBFB BPGM BTG2
TDRD3 TEKT2 SOWAHB PIGK TFAP2B REV1 CDKN2AIP NOL10 PCOLCE ZGPAT ITGAV CMTM4 NEB CIAO1 ATP23 TRBV5-4 SPPL2B FEM1A SPCS3 KATNB1 TESMIN TEKT3 RPL14 KCNJ8 LGALS12
ZNF580 CDCA7L ARHGEF39 APOBEC3G RABL2B GAD1 KCNG3 DEDD2 FBH1 SEMA3A SHISA3 ARNT2 COMMD10 MRPL3 PTHLH LXN MECP2 C1QTNF3 CYP27C1 PVRIG DNAJA3 ZBTB16 PCP4L1 CLDN2 RPE
GRB2 RPS29 SMG5 TMEM256 ADAM19 TSPAN15 AP2A1 RBBP6 ADCY9 OR51D1 GRHPR RAVER2 ARSA DDX60L UBE2N CLP1 B4GALT6 LRRC70 CD274 SPMAP2L FUCA1 PLPP5 TMEM168 KCTD5 COPG2
VPS13D SMYD2 C5orf24 PPP1R11 PIK3R1 CCDC69 ZDHHC16 HMGXB4 PITPNC1 IGFBPL1 S100A4 CD9 IGHMBP2 PGBD1 IFRD1 SDR42E1 FKBP6 SLC39A4 TGM2 PPIL2 MORC3 HSF1 FDXR SAMD4A F2RL3
ST6GALNAC3 PIK3CB GNA12 GTF2IRD2B ABCC12 ZFP69B OPRK1 CDK5R1 RAB7A DGKG JAGN1 CLCN6 ZNF610 RAB11FIP2 JDP2 NFATC1 PM20D2 CSMD3 METTL17 RABL2A AK7 NEUROD2 CD180 CREB1 AKR1E2
HAUS7 YPEL1 CCDC183 ADCY1 ACYP2 CCER2 H2AC20 NFKBID CDKN3 ZNF37A IFIT5 NUFIP1 NOXO1 PGPEP1 STARD5 KLF11 BTN3A1 HMCN1 TNFAIP3 DSG2 GLIS3 DNA2 PRAME NEO1 APCDD1
SUSD6 PARP2 WFS1 XTBD1 CELF2 ZNF148 ATRIP FAM50B SDSL ABTB3 CUL5 ZBTB12 ATP10B COA3 SNRPN CHORDC1 PPP1R13L MTHFSD LMO7 NANP MPP7 ZMYM5 NCAPD3 WASHC4 ANTKMT
NIPSNAP3B ATP8B3 THAP6 EPPK1 DRAP1 ACOT2 FOXE1 EPGN ENDOU N4BP1 VPS25 TOM1 ASL CSNK2A1 DNAH14 ANKUB1 ZDHHC2 PARVG TTC39B CEACAM21 ACBD4 ZNF75D STXBP2 ABCA7 AP3M1
TTBK1 IER2 TPRG1L ASPH DDI2 CECR2 UBXN2B ZNF195 LRRC75B RTTN LRP10 AVPI1 INTS10 ABCA5 SRP72 KRTAP10-2 SPINK5 PNPLA6 TIRAP CDH26 TAS1R1 STEAP3 KITLG RAB27B N4BP2L2
HSPA4L ZDHHC3 SELENOS CCDC187 KLHL6 SOX2 TNFAIP1 THRAP3 OR10K2 ROPN1L LONP2 ZNF879 PRKCB ZNF577 DEXI STK36 SPI1 KCTD18 FSTL4 ROMO1 DLL4 CPTP EYA1 NR4A2 ARID5A
C19orf38 ODR4 MRPL36 MOCS1 SLC47A2 MAK PCGF1 MYL11 KIT GALNT18 CHRNA5 FADS2 TPRA1 CHI3L2 CLNS1A MOV10 IFRD2 NR1I2 DNAI4 SLCO2A1 WNT5A PDAP1 BANF1 ANGEL1 FBXO27
H4C7 PDCD1LG2 SAFB2 VMA22 LSM4 MRPS15 PIK3R5 GOLGB1 ZNF441 MPHOSPH6 TRMT1 DET1 WSCD1 RNF7 DNALI1 MRPS26 SMAD1 PROKR1 FH CTDP1 OLFML2A TALDO1 DNAH17 CIB4 AKT1
SLC25A13 NCSTN SHISA5 CCDC6 ISM2 CBLIF NEURL1B SBDS ZNF548 ALKBH7 NRBP2 NMUR1 KLK1 CD22 TEX14 KBTBD8 SGPP2 CAMK2A FAM76B IBTK C1QTNF6 FANCA ALG10 ZNF726 FGF1
NOC4L NFKB2 NMB ZNF568 SCARB1 ACTR2 PROK2 UBE2D4 CDK20 TNFSF4 CT55 DEPTOR GUCA2B CALD1 LDHD MED21 ATG3 KCTD19 IRF8 RPS18 LGR6 CTSL OPTN OOEP FRS3
TRPC6 NOB1 BEX1 SNRPA TRGV8 ARC ASB6 CDKL4 SLC35F5 CELSR3 NFXL1 TRAJ37 HHAT ZNF354C ZBTB7B FGF9 METTL2A JADE3 HOXD10 CPSF3 ZNF268 TEAD2 EIF4E1B ADAMTS16 METTL23
RNF180 SH3BGRL2 REX1BD ZSCAN31 PEX26 PACSIN2 TAPBPL ZNF704 C1QBP HLF E2F5 OR10T2 MEGF11 GPR83 RPUSD1 C18orf63 PRDM11 AGO3 MISFA TM2D1 ST7L MTUS1 ERI3 NANS TOR4A
TGFBR3 USP28 CKLF MRPL52 ZNF438 AP1S2 ANKMY1 FMO4 STN1 FGD5 LRRC43 SLC39A3 NME5 TMEM216 SCGB2B2 ADAMTS1 ING4 SEC22A PHACTR4 ARHGEF25 CASTOR1 MEFV C5orf47 SLC26A6 CACTIN
FAM111B LRRC4B HACE1 PRLR STK17B TMEM245 SLC12A5 CDC25A IKBKG PGPEP1L WDR76 POMT2 INO80 ESRRA TMEM116 SOST SLC4A11 ZNF284 SMAGP MINDY2 CLVS2 RDH13 HMBS ADAMTSL5 PCK2
FBLL1 CEACAM7 TIMM21 MPV17 PPIF NDUFA6 IL17B GFOD2 SFTPA2 ARHGAP24 PAG1 ZNF165 KRT23 TOM1L1 DOK5 BCL2L1 IGLV1-51 PFKFB2 MIA2 CAMKMT CDC42BPB RIOX2 CPED1 ZNF33B CFAP91
UVRAG LHFPL3 TMEM25 SPMIP8 TOR3A ATP5MC2 ZNF410 BATF2 NUP58 FAM43A NEK6 TKFC TPCN2 PARVA NRROS ALG10B LGALS9 SMIM15 LRRC30 ZBTB33 CACNA1A MXRA5 BTG3 TMX1 KCNK5
PPP1R3E HERC1 RPS27L AJM1 SERPINB2 PYGO2 CCDC51 RUFY3 PYCR3 IRAK1BP1 DAZAP1 FAM120B ABRACL ZNF596 DYNC1LI1 ZNF711 CNTLN CES2 ZNF460 PEX11G LSM14A C22orf23 IK SOAT1 MNT
TRIM62 RGR PRR4 PLEKHA1 CRYL1 FOXC1 POLR1B FOLH1 PDCL3 CDKL3 GPHRB SBNO2 CASC3 ZIK1 ETFBKMT YAP1 PALM2AKAP2 OST4 SNX12 SLC12A6 CWF19L2 IFT122 PCDHB10 RPL19 RASA2
CHRNB1 VPS29 MUC12 MEIOSIN GALNT5 PNPLA8 GPT NCCRP1 MAN1B1 MT-ND4 PDCL2 PLCL1 NUP210L PRPF31 UBA2 EDEM1 C11orf97 RPS23 SLC35F6 EID2B IGHV3-64 DCAKD MARCHF8 CCT8L2 D2HGDH
PUF60 RPRM COX16 CLCC1 GABRA2 QNG1 LCE3A ZNF584 SLC52A1 VEZT AK3 CWC22 RPL36AL LOC112694756 SLCO2B1 SERP1 HES7 TEKTIP1 PPM1B FAM222A MAPK14 NDC80 BACE1 MAPK9 RBPJL
TRAK2 DPH6 RFC4 SLC2A6 RUVBL1 GSTM1 KCNK9 TRAV22 ETFRF1 ENDOG SSX2IP PTPN11 VPS54 PHF24 MRPL49 GSDMA EXTL2 KCNJ5-AS1 CDCP1 SQOR PAPSS1 XYLB MATR3 PPARGC1A ZNF527
TMEM209 RBCK1 AKT3 MMP21 SDCBP2 ADGRL4 CDK9 TCF19 MCAT FXYD6 MIA HTR5A TMCC1 CNIH4 ANKIB1 GABRE CENPK SAMD12 RAD51B DAO CLCN7 TAF1C ADGRE5 ST3GAL3 KCNS2
TMEM255A SRSF2 ADM5 TRBJ2-7 ARHGEF3 SYT3 IQSEC2 MOCS2 PPAN MOGAT1 ATP5F1E SMAD5 SPRR2A LHPP RESP18 ISOC2 MIXL1 PLEKHA6 SLC7A7 TCEAL2 ADAM8 PSMD6 CWC15 TRAV3 GLRA1
YJEFN3 ZNF44 SBK2 CS DIXDC1 HAPLN3 RAB5IF ZWILCH CNOT4 HOXD3 FBP1 NSUN4 TLCD5 PCGF6 SNX14 COX14 GTPBP6 TRAF3IP2 NFKBIZ GFPT2 CRHR2 TMED8 HDAC5 RNF225 CCDC9
BCAR1 BABAM1 EPHB1 MFGE8 RCAN3 PRPF40A SLC52A2 PRAM1 ADGRG3 PSMB3 SLIT3 TNFRSF17 CFAP70 LEMD2 PRR27 WIPF1 VAC14 WWP2 IP6K2 AAGAB IGHV4-61 HBEGF TAGLN EMC8 DAXX
VASH1 ANXA5 PPP1R13B HIRA ESYT1 HS3ST6 GATAD2A PLAAT1 ALDH1B1 NUP133 CDK7 NAT14 BACH1 ZNF571 CA11 ENG USP44 RAB5C FN3K DMAC2L CYP2E1 KDM4B POLR2K RTN2 AVEN
MTARC1 MAB21L1 BLM USP11 SATB1 EIF4ENIF1 NSMF MAPRE3 VIPR2 FKBP9 S100A5 USP19 FBXW2 DCDC2C GNPDA2 MC3R AMZ1 EGLN2 MISO1 KRT7 RSRC1 CCT5 LSM11 XKRX TUBA8
MOGS HSD11B1L TRIM16 ZER1 CLK2 MUL1 TRIP6 GLB1L FRMPD3 ZFAT ZNF608 EAPP MED13L DPEP1 MRGPRG CLTB MARCKSL1 APLN SMAD2 GJC3 FAM241B PROCR TMEM63B HS3ST1 MLF1
CYB5R4 HNRNPL TTC7A DBI GAPDH FUT1 TMEM86B ACVR1 ALDH1L2 SYNM NEK8 PA2G4 ASB3 TRNAU1AP TECPR1 CIRSR ERAL1 BRD2 TMEM52 AFAP1L1 ZFP14 HLA-C ASNS PRKX SLC34A3
VEGFB MPO CEP104 TMEM98 CDK11A TMEM9 COMT DDA1 MRPL10 GATA2 TBC1D2 INTS5 CAMK1 ANKRD33 FNDC7 GIMAP2 KIF22 C17orf113 TUBB3 ABHD14A TRIP4 BBS10 SPAG4 PTP4A1 NKRF
UGCG TBC1D5 ADCYAP1R1 GADD45G GSS EEF1E1-BLOC1S5 DRC5 PSD3 PGD IFI16 TTLL11 GPSM3 KRABD4 NAPEPLD SPRY2 TMEM191B C1orf53 TPBG FAM229A ADI1 LAP3 SLC4A5 ZNF778 TDRD5 CIMAP1B
RHOB PIWIL4 PDHA1 INTS14 RBX1 ZNF592 PRTG SUSD1 TROAP FRMPD2 PCSK1N SYT6 OTULINL KIAA0586 SCN1A ZNF619 SMOC2 SGO1 SEMA4F DPP6 BTBD8 RGMA ZMYND8 PLLP SLC35F2
PSMD3 SLC4A2 EMD MASP2 USP22 EEF1AKMT4-ECE2 POC5 CABLES1 RBSN NLRC4 TMEM9B ARMH4 BHMT2 ZNF737 FAM131C ANKFN1 CDK2 MCCC1 COX7C CDH12 HSD11B2 SHROOM4 CLEC10A LYZ BASP1
PGM2L1 RGS4 RCAN2 LMLN BEND3 CUEDC1 LRRC47 DPY19L4 NR2E1 VWC2L ISM1 DNAH9 NFIC GRAMD4 AOX1 CDK2AP2 EBNA1BP2 NBPF9 SLC19A2 ARMH1 VARS1 API5 ATP5F1C CD74 CD55
MAD1L1 OXLD1 CDC14A ZFAND4 UBQLN1 ZAR1 TXLNG ALKAL1 UNC93B1 ASAP3 DOP1A SYNJ2 POLR2J2 RTBDN GDF3 DRC4 RANBP10 GPANK1 SPRY3 BRIP1 DNAJC22 SYT9 ITPRIPL2 RASD2 RANBP17
TRBJ2-6 UNC119 CYP7B1 DDIT3 LARS1 ACAP3 HASPIN TSTD1 GCH1 RXRG SEPTIN11 PBK MAPKAPK3 RNF19A TCP1 NXPH2 COX15 EIF2S1 PNN ST8SIA5 SCAF8 CATSPERH TMTC1 BPI RGS18
ME1 ZMYND15 SPATA8 RHOU NDUFB3 AURKAIP1 IKZF5 MORN5 INPP1 HCCS EDF1 DUS2 AQP1 SLC27A3 NCR3LG1 ZSCAN32 CAMTA1 CLCN5 CCDC110 ATP2B4 CRNN PPP3CA ZNF197 CDC42SE1 NR1D1
RASGEF1B SLC43A2 ARSJ GLOD4 SPRED2 FBXO33 RAB11A ABCA4 SLC39A10 FGF3 CTU2 BOP1 ANGEL2 RPS6KA4 RPL27A PRPF8 LMF2 PTPRD BCL2A1 CFAP298 RERE CCDC59 HTR1A GDF1 NTN1
RNF126 RAB30 ZBED3 ZNF133 MTURN VCAN SOX8 FAM162A CLASP1 SEMA3D SDS TMPRSS6 RXRB ETHE1 C11orf87 TEN1 POLR1E DENND1A SLC39A7 IFT54 EIF1AD DNAH10OS IPCEF1 ZNF329 SLC2A13
EPS8 PTP4A3 MNDA ZNF226 JAK3 GJA4 HAVCR2 FMC1 CNMD PTGES VKORC1 MED6 CRABP2 PTOV1 PRELID2 IGLV1-36 GRPEL2 ALAS1 TRBJ2-1 GNPTG NT5C3A TRAJ38 MT1F NBPF26 CCT7
UQCRH RCOR1 ZNF433 SNRNP35 DSC2 ACVR2A HSPA6 DNASE1L3 LZTR1 SLC37A1 PDE6B LANCL2 COMP CSAD AMIGO1 FSD1L FOXD1 CREG1 ZNF446 RBM28 PRRT1B PSME3 PAN2 ARHGAP5 BEND4
WTIP ELF4 HMGCLL1 HLA-DMB PCCA FAT1 SLC39A6 DDX51 PTK2B ING5 ADD2 ZNF706 SIGLEC14 DCAF11 SPA17 MAP2K5 CDKN1A COL17A1 MSRB1 DPEP2NB RSPO3 SHISA6 FGF7 ODAD4 XRCC5
SOX11 SSRP1 PRNP LCMT1 ZNF823 IL17RC MAPKAP1 YARS2 NCAM2 FUCA2 FAM76A EHD1 TMEM181 POLE3 C1orf35 BICDL1 MIDN KCND3 SCG2 EBPL IFT46 MSL3 MED19 GGT1 FAM234B
RALYL HAUS1 RNF103 BRPF3 IGKJ2 TMEM108 POTEH BORCS8 ATP6V1F ZNF121 UTF1 NOM1 FAM53A DNAAF1 ATP7A DNAJB8 SIPA1 ETV1 KCTD15 CLASP2 IAH1 PPP4R4 MYEOV EIF2B5 CDK16
FAM107A QRSL1 YOD1 LY6K PTCHD1 CCL22 AKR1A1 ARL5A TMX2 PARL PLAU VGLL4 NACC1 TLR6 ANP32B IL18R1 NLRP2 SLC8A2 NRTN FNDC11 GNAS BORCS7 ERC1 FASTKD2 SPRYD7
SPAG5 AZU1 MRPL55 NPY NBPF1 ZNF768 ZNF862 SCAMP5 SNAPIN LAMB1 CBLL1 SLC25A44 ZNF586 PRICKLE4 LPXN TRBV29-1 B3GAT1 ZNF705EP RDM1 SLC38A2 ZNF555 NAA35 PANX1 CARD6 PLAT
TUSC3 VWA1 HERC6 EEF2 ENPP7 MSC PPIC FBXO7 REST ZNF541 RECQL4 DAZAP2 ERICH3 C1QC STRN4 TAFA5 GDI1 SLC35C1 LOC100505841 MPPED2 PRKCSH PIP4P2 CEP63 STAB2 TRIM31
POT1 DNM3 CFAP418 SPG7 ZNF558 TOMM40 RBMS2 PRRC1 MGAT5 EIPR1 UPF3A SFT2D3 CDKL1 SLC25A11 CUTC AHI1 ACY1 FCMR IL5RA FDX2 ECE1 SRSF5 TLR10 RETREG1 IPO8
FADS1 DHDDS TAFAZZIN ARMC3 MTHFD2 FAHD2A KANSL1L ZSCAN22 SPTBN4 CCDC28B CLEC4C PEX12 AMH DLX2 ATN1 ZAR1L CSTA MAP4K2 ZFP30 ESRP2 PABPC4L ZNF618 SOSTDC1 TLCD3B RPLP0
PXDN PDZD7 NRXN1 TRIM52 B2M TXNL4B CRISPLD2 BTG1 NT5DC1 LRIG3 MCM9 CYB5B LKAAEAR1 SHTN1 SYNPR PLA2G2C DNAJC7 BIN2 PPM1N GORAB ANO2 IL15 HEXIM1 DOCK5 FAM221A
CRYM C19orf44 EPS8L2 SUGCT BICRA ATG14 PHF19 ATPAF1 SLC25A34 LECT2 UTP15 TRGJP2 FHL1 ZDBF2 METTL24 TMEM70 FAM168A ELOVL4 GRIN3B ZNF609 TAS2R14 LIPG SEC16B RIBC2 PTCD1
CD300LG MORC2 XRCC6 ETV4 ATL1 ZFPM1 THAP4 RGPD8 CACNG5 PRKCD FGD1 SH2D5 HP1BP3 SEZ6L PSG11 KLHL9 AP1G2 PRSS56 FSTL3 ZNF525 MEMO1 ATP8B1 SDF4 PPP1R3C RUNX2
ANKRD45 UGT1A5 PAX2 PRICKLE3 MAP3K1 CEMP1 RDH5 IPO4 SPCS1 LTA NAA30 SAXO5 ARL6IP4 ZNF250 TMEM268 P3H3 NUPR1 ACOT1 TMEM144 CEP95 NABP1 RWDD2B TM9SF1 ARHGAP9 RNFT1
NDUFAF6 FZD3 NECAP1 NSUN3 CLIC3 HHEX ATP8B2 CSMD2 NFATC3 POLR2D RSRC2 CAPS2 CNIH1 DPY19L2 CT62 SLC61A1 IGKJ3 BBS5 ACAD10 BRF1 FAM9A FIGN RASGRP4 CLIP3 MND1
CCDC74B PKP4 MTA3 RHOBTB3 ZFP1 FSIP2 SYPL2 RASIP1 LIMD1 DNAJB5 NR3C1 NTAN1 B4GALNT3 DACT1 MDM2 MOSPD1 PHKB CLYBL PITPNA RFC2 RBKS MOV10L1 CHI3L1 SLC7A6OS IGSF9B
CEP20 GRAMD1C RHOD CDC16 OLFML2B PELI2 PSMB1 MRPL17 VMA21 NFE2L3 ADGRE3 RBM44 SKAP2 SPECC1L CFAP90 EN1 KNSTRN SRPK1 SPAST PEX2 CYB5D2 ISCA2 CTSC PRKG2 LRGUK
MST1 CD320 PNMA2 DPEP2 VSTM4 NMRAL1 CA7 IGLV11-55 CLDN7 PPP1R2B EFNA2 OPN5 ADPRS SV2A LIFR SARAF LAPTM4A HEATR3 PRELID1 TAF11 ZNF430 PWWP2B NSD3 PCDHGA10 ADAM17
SLC22A7 IFI30 VPS26A LILRB3 ETS2 OARD1 AIFM1 NLGN1 C18orf32 ITGB4 PCYOX1L SIGIRR ZNF701 POU3F3 DNAAF4 LYPLA1 NOS1 PI16 METAP1 SMIM14 TRMT6 ABCF1 LYRM9 DDHD2 DZIP1
NBEA KATNIP FAM161A ANKRD44 PARP11 ABI3 MED23 MEA1 ADCY8 SP4 DLG5 GABRQ HNF1B COA8 VSIG8 PPAT CSAG1 DNAJB6 FAM107B PDIA6 SOCS2 MTLN SRA1 DUSP4 FAM89A
LCE1C COX7A2 PLA2G15 GPR158 SPINT2 KALRN FAM199X KIAA1328 TAFA2 BCL2L12 BEND5 PLEKHG5 SLC16A7 CFAP100 ARPP21 KSR1 SF3B4 BARHL1 TRIM66 GTF2H5 NOP10 GANC C1orf210 POGLUT1 SLFN12
UTS2B ITGAL FANCD2 CAMK2G RPRD1A BIVM FAM184B HLA-DRA C15orf40 TAX1BP1 UBALD1 KRI1 LCK DNAJA1 EDARADD TPM4 TMEM92 CACNA1F MT-ATP8 PIH1D2 WDPCP SPATA22 NHERF2 ANKRD54 PRKACG
CDH19 RBM4B C21orf58 CRTC2 PARP4 ITM2B RASL10A SART3 RAB11FIP4 LAMP3 PPP1R15B RAVER1 CXCR3 SH2D7 CNTN3 ZNF74 LSM10 JRKL PARD6G TSPAN19 SNU13 GCLM ALDOC CCDC38 TSLIG3B
ERCC3 RIC1 ZNF687 GPR160 ZNF333 CDHR2 STMN2 ADCK2 SCN11A VPS18 BCAT2 MYBPC1 DIPK1B EXTL3 PHLDA1 PLAGL2 OSMR BDP1 POLG DEPDC5 CERS4 PLXNB3 ALYREF APEX2 TCTN1
KCNK7 HPX JARID2 ALKBH5 PIAS3 CREB3L1 EIF4H PNPLA2 C17orf58 PSMB9 FRYL BNIP1 ZNF345 LLGL1 TNF SH3BP2 OSCP1 EEIG2 KLF4 ZC3H7B MIX23 PCDHB14 CDYL TMCC3 NVL
USP33 ADGRD1 PAQR5 RIMS2 BBX BICDL2 IFIH1 VPS37C MTMR7 NAALAD2 RBM33 SCD FAM47E GFER DKKL1 SETD1A AMER3 ZNF233 ZNF287 CFAP107 ATF1 LDLR PHIP AASDH SLAIN2
ANKRD9 PPP2R3A IL11RA TMEM151B HAGH NPAS3 DERL3 DDX31 ARMC2 MGAT3 POLK C6orf62 ASB16 CIBAR1 CELF3 DRC11L ENPP2 TRIM38 FBXL14 PRPH CFAP299 SMIM30 H2BW2 C20orf204 KMT5A
EXOSC7 RETREG3 TMEM43 WFIKKN1 BTBD9 RPL26 OTX2 RD3L GAS6 ZWINT TMEM156 CERK TRNT1 NRP2 SCAF11 SELENOV CDC27 KMT2C CXCL16 HYPK TRAJ34 ARHGAP23 SLC38A7 TASOR EFL1
HLA-G ING3 ABCA13 CALCB DRC2 KYNU CORT TMEM150C MAPK4 ADTRP PIGV COQ8A CIITA NDUFB5 OCLN GZMA NDUFAF7 C20orf203 PTPN7 GTF2B ASTE1 PDE9A ZNF708 PARP10 GBA2
LINC02693 TNFRSF13B CCZ1 SEMA7A JAG2 GPAT3 PSD MAP2K3 MRPL32 ZNF224 BMP1 ANO9 TMEM61 VPS11 TTK CD300LD TSPAN12 METTL3 PSMD5 CORO1B CCNT1 MBOAT7 PDE7B MANBAL DACT2
LSM1 GPATCH2L CCNQ SLC2A8 HEATR6 UTS2R ADGRA3 FBLIM1 FANCD2OS PDE6A CFL1 ATXN7 SAV1 CLEC2D SLC30A3 MRPL13 LUC7L3 RAPGEF2 ZNF91 SLC2A14 ZBTB3 GLCCI1 GRN HCN3 UNCX
LMBR1L ZNF141 ATG4D EXOC7 TUT4 RBM38 TGFB1I1 EFR3B NIF3L1 TAC1 COL20A1 LDHB MARK1 DZIP1L ZNF827 BMP2 FBXW4 WNT7A GLT8D2 SPESP1 MIB2 RENBP RAMAC AIP ITGA7
CTSK TMTC4 SLFN13 MEIS1 FAM114A2 ABHD11 SNF8 ZNF804B EIF2AK3 FGF4 MSL1 KIF7 GTF3C4 AFTPH AVL9 PEX7 PACS1 SKIC3 TTC8 FBXL19 IRF2 DRC8 SCN4B NUP188 PNMA8B
UTRN CYB5R2 ABI3BP ZNF444 KLF14 THRB DDIT4 KLKB1 WRAP53 NFIX PMPCA SGMS2 SCRN1 GSTM2 OCIAD2 IGHG1 LRRC36 TNFSF11 WNT10B PDE11A C10orf90 POGZ DNAJB9 DUOX2 SPACA1
CDKL5 SULT1B1 EMG1 MGA FAM117B OPCML LILRA1 ATP6V0B PPP5D1P ACSL3 PMEL IGFBP3 LIN7A PTGR3 ZNF7 TMEM200C MIEN1 TMEM119 CFAP61 UGGT1 HIVEP1 OBSCN TESPA1 ANKRD29 APOC1
SENP8 PPP2R2B RALGPS1 TCHP OTUD3 PSAPL1 HERPUD2 PMPCB CCDC13 BCAS3 CCZ1B AIPL1 PPM1H UBP1 FUNDC1 FYB2 GADD45B SLC37A2 CHD5 RPS7 RUNDC3B WFDC2 FASTKD5 NHSL3 RARA
NCAPD2 FUT7 ZDHHC23 HSD17B14 FOXRED2 GCNT2 ASIC3 GON7 AP4S1 ZAP70 EEPD1 CCDC106 PDGFC DNAJC2 BRPF1 EPHA6 FAM204A LRRN4CL EPC1 OSBPL9 TMEM214 ERP29 LARP1B SYT2 FZD6
OR9A4 ARF6 SGSM1 MOG STXBP5 IFI35 IGBP1 FERMT1 C22orf31 MUC13 VGLL3 OPTC DNTT TEAD4 ACTR6 REXO5 BROX TIPE3 TRIM55 HERC5 RLN1 RRP1 CALU ST8SIA1 AGPAT3
PCDHGC3 TUBB4B HCFC2 MTF1 WIZ DNLZ STXBP4 UBE2F-SCLY DKFZp434P228 CD99 POLR2J3 DENND5A UVSSA ST6GAL1 NGDN BARX1 EFEMP1 VCP MUC20 ENGASE GPX4 FUZ SUV39H2 SLC30A1 APIP
FOXM1 APBA1 TMEM114 PPM1L ETV5 MBNL1 PPP6C ABHD8 FDXACB1 ZNF81 DOK1 SLC23A2 SBF1 SDCCAG8 PPP2R2C PRR7 MLX C14orf132 LONRF3 CTDSPL TMEM68 IL22RA1 LRCH3 LMX1B CCNO
IL5 PIPOX NSUN7 MFSD12 ATG16L1 CTNNA1 DHX8 R3HDM1 FBXO42 MECOM PPP1R21 RAP1GAP2 ARL6IP5 ROR1 TUBB2A MPI MRI1 GPR157 RGS8 KIR3DX1 EMP3 TEKT1 HCN1 HTR2B F2RL1
CDC42EP2 DPYSL3 PLOD3 HFM1 CYP39A1 NFKBIE DTX3 GTF2A2 CAMP NOX5 LEFTY2 CYP24A1 SHLD1 RPIA RPS15A QTMAN POLR2E METRN SPNS2 PRRC2C ERFE CXCR4 COX4I1 DXO ZNF253
EFEMP2 WFDC3 CASP5 CADM4 PAXBP1 VPS13B GDF6 DDX50 UGT8 LAMTOR5 SENP5 NUP210 GNE ERCC1 CSNK1G1 MRPS30 METTL16 ELL2 BCL2L2 HIRIP3 MGLL POLD1 CA3 ARHGAP39 USP35
